# decreased tumor necrosis factor secretion

Organism: Mus musculus (genes given as human orthologs)
Source: Harmonizome dataset MPO Gene-Phenotype Associations
Set type: phenotype
Association: gene-phenotype associations from phenotyping studies of knockout mice
Measurement: association by various assays depending on phenotype

reduction in the production or release of a serum glycoprotein produced by activated macrophages and NK cells and involved in initiating local inflammatory responses, particularly by its action on the endothelium of local blood vessels; its actions result in increased vascular permeability and induction of expression of adhesion molecules on the endothelium (Mammalian Phenotype Ontology, MP_0008561)

Genes (96):
- TIMD4 (T cell immunoglobulin and mucin domain containing 4)
- NFATC2 (nuclear factor of activated T cells 2)
- TRAF6 (TNF receptor associated factor 6)
- CLIC4 (CLIC family member 4)
- APOE (apolipoprotein E)
- TICAM1 (TIR domain containing adaptor molecule 1)
- RASGRF2 (Ras protein specific guanine nucleotide releasing factor 2)
- MYO1G (myosin IG)
- CCR4 (C-C motif chemokine receptor 4)
- LTA (lymphotoxin alpha)
- CLEC4E (C-type lectin domain family 4 member E)
- PIGR (polymeric immunoglobulin receptor)
- STIM1 (stromal interaction molecule 1)
- SELENOK (selenoprotein K)
- IKBKG (inhibitor of nuclear factor kappa B kinase regulatory subunit gamma)
- IDO2 (indoleamine 2,3-dioxygenase 2)
- MARCHF1 (membrane associated ring-CH-type finger 1)
- MAVS (mitochondrial antiviral signaling protein)
- IFNAR1 (interferon alpha and beta receptor subunit 1)
- NOD1 (nucleotide binding oligomerization domain containing 1)
- FASTK (Fas activated serine/threonine kinase)
- PDE4B (phosphodiesterase 4B)
- CCAR2 (cell cycle and apoptosis regulator 2)
- RIPK2 (receptor interacting serine/threonine kinase 2)
- PRKCE (protein kinase C epsilon)
- TICAM2 (TIR domain containing adaptor molecule 2)
- NFKB1 (nuclear factor kappa B subunit 1)
- FADS1 (fatty acid desaturase 1)
- VAV1 (vav guanine nucleotide exchange factor 1)
- HLA-DQB1 (major histocompatibility complex, class II, DQ beta 1)
- NFKBIB (NFKB inhibitor beta)
- CR2 (complement C3d receptor 2)
- IRAK2 (interleukin 1 receptor associated kinase 2)
- TNFRSF14 (TNF receptor superfamily member 14)
- NOD2 (nucleotide binding oligomerization domain containing 2)
- CD1D (CD1d molecule)
- TNF (tumor necrosis factor)
- CD14 (CD14 molecule)
- TLR7 (toll like receptor 7)
- LY96 (lymphocyte antigen 96)
- TLR4 (toll like receptor 4)
- TLR6 (toll like receptor 6)
- CD36 (CD36 molecule (CD36 blood group))
- CCR6 (C-C motif chemokine receptor 6)
- ADORA3 (adenosine A3 receptor)
- RETNLB (resistin like beta)
- MIR155 (microRNA 155)
- TLR2 (toll like receptor 2)
- SYK (spleen associated tyrosine kinase)
- MAPKAPK2 (MAPK activated protein kinase 2)
- SIGLEC1 (sialic acid binding Ig like lectin 1)
- LBP (lipopolysaccharide binding protein)
- PILRB (paired immunoglobin like type 2 receptor beta)
- CCR1 (C-C motif chemokine receptor 1)
- CORO1A (coronin 1A)
- AZI2 (5-azacytidine induced 2)
- SPP1 (secreted phosphoprotein 1)
- PLA2G4A (phospholipase A2 group IVA)
- CD69 (CD69 molecule)
- MYD88 (MYD88 innate immune signal transduction adaptor)
- IRF5 (interferon regulatory factor 5)
- FCMR (Fc mu receptor)
- IFNB1 (interferon beta 1)
- GIMAP1-GIMAP5 (GIMAP1-GIMAP5 readthrough)
- DHX58 (DExH-box helicase 58)
- PLA2G2D (phospholipase A2 group IID)
- PELI1 (pellino E3 ubiquitin protein ligase 1)
- MAP3K8 (mitogen-activated protein kinase kinase kinase 8)
- IRAK4 (interleukin 1 receptor associated kinase 4)
- FFAR2 (free fatty acid receptor 2)
- IL1B (interleukin 1 beta)
- TIRAP (TIR domain containing adaptor protein)
- CXCL6 (C-X-C motif chemokine ligand 6)
- IL1R1 (interleukin 1 receptor type 1)
- CLEC4D (C-type lectin domain family 4 member D)
- ITGAX (integrin subunit alpha X)
- SASH3 (SAM and SH3 domain containing 3)
- CD19 (CD19 molecule)
- IFIT2 (interferon induced protein with tetratricopeptide repeats 2)
- RHBDF2 (rhomboid 5 homolog 2)
- LGMN (legumain)
- TOLLIP (toll interacting protein)
- IL18 (interleukin 18)
- CNPY3 (canopy FGF signaling regulator 3)
- MMP7 (matrix metallopeptidase 7)
- GPR65 (G protein-coupled receptor 65)
- CARD9 (caspase recruitment domain family member 9)
- UNC93B1 (unc-93B1 regulator of TLR signaling)
- FCER1G (Fc epsilon receptor Ig)
- SLC15A4 (solute carrier family 15 member 4)
- CLEC6A (C-type lectin domain containing 6A)
- APBA3 (amyloid beta precursor protein binding family A member 3)
- TLR1 (toll like receptor 1)
- TLR9 (toll like receptor 9)
- NME2 (NME/NM23 nucleoside diphosphate kinase 2)
- TNFSF14 (TNF superfamily member 14)

Link: http://www.informatics.jax.org/searches/Phat.cgi?id=MP:0008561
